Organism: Danio rerio
Source: Gene Ontology annotations
Aspect: cellular component
Evidence codes: IBA biological aspect of ancestor

Genes annotated directly (1):
- nav3 (neuron navigator 3): colocalizes with, IBA

Further genes annotated to more specific terms (14):
- camsap1b (calmodulin regulated spectrin associated protein 1b)
- camsap2a (calmodulin regulated spectrin associated protein family member 2a)
- camsap3 (calmodulin regulated spectrin associated protein family member 3)
- clip2 (CAP-GLY domain containing linker protein 2)
- clip3 (CAP-GLY domain containing linker protein 3)
- gas2l1 (growth arrest specific 2 like 1)
- gas2l2 (growth arrest specific 2 like 2)
- mapre1a (microtubule-associated protein, RP/EB family, member 1a)
- mapre1b (microtubule-associated protein, RP/EB family, member 1b)
- mapre3a (microtubule-associated protein, RP/EB family, member 3a)
- mapre3b (microtubule-associated protein, RP/EB family, member 3b)
- nckap5l (NCK-associated protein 5-like)
- slain2 (SLAIN family member 2)
- zgc:66447 (zgc:66447)

GO term: microtubule end
Any end of a microtubule. Microtubule ends differ in that the so-called microtubule plus-end is the one that preferentially grows by polymerization, with respect to the minus-end.
Identifier: GO:1990752
Parent terms: is a cellular anatomical structure; part of microtubule
Child terms with annotated genes: microtubule plus-end (11); microtubule minus-end (3)
